Gene list: small molecule binding
Species: Homo sapiens
Database: Harmonizome dataset GO Molecular Function Annotations 2015
Description: Interacting selectively and non-covalently with a small molecule, any low molecular weight, monomeric, non-encoded molecule. (Gene Ontology, GO_0036094)
Link: http://amigo.geneontology.org/amigo/term/GO:0036094
Set type: molecular function

Genes (2474):
GK, CSNK1G2, RAB5B, RBM4B, ATP6V1B2, MAP3K13, CSK, MYH7, NMUR2, SPHK2, NUAK1, HNF4A, UBE2Q2, RAPGEF4, GFPT1, R3HCC1L, GAK, SLC5A7, PMS2, AGAP2, CREG1, BRSK2, OBSCN, SESTD1, MYH11,
DGKH, CUL9, GCDH, GNA14, BTK, GRK5, EIF4A1, POLR2D, RAD54L2, UBR1, KHK, DYNC1LI1, UBE2Z, MUSK, SLC27A5, WHR1, STK17A, FTCD, CARNS1, HINT3, RBMXL2, TEX14, MYO1A, SCN8A, UBE2J2,
CRABP1, UBE2D3, SNRPA, NXF3, RYK, FMO1, ROCK2, ATAD5, UXS1, ABCC4, DHX8, DDX10, ABCA8, STK40, RBFOX1, DDX53, ERBB4, FLT4, ATP2A3, TTPA, ADCK2, RBM3, RHOF, TLK2, NOX5,
KIF26B, ROR1, MTR, ADCY4, ABCB11, PIK3C2A, KIFC3, FCSK, BMS1, YWHAB, MIOX, RPS6KA6, CARS1, ZBTB21, WNK1, STRADA, RIOK3, ACSL1, KIF13B, DNAH9, ALPK1, DHX40, AK3, NEK1, TUBD1,
ARL2, TP53I3, BCHE, SRPK2, SCAF8, CSNK2A2, GRK4, G3BP2, RPH3A, DMC1, TRAP1, SEPTIN2, KIF5C, POPDC2, ARF5, HSD11B2, ABCG8, MTHFR, KIF21B, ACTR3C, HKDC1, RBM12B, OXER1, CHST12, PRKAA2,
ORC1, TUBAL3, SAFB, CDIPT, TDRD10, MCCC2, PDE1A, RBP5, ADCK1, PGD, TWF1, PAN3, RPS6KL1, ACACA, RRAGB, DDX11, ADCY6, RAB39A, ME1, RHOA, HNRNPD, HK2, RAVER2, POLDIP3, PSMC4,
PDE6C, KIF13A, ABCA13, OSBPL7, A1CF, OTC, DIRAS2, SEPTIN10, NLRP1, HSPA14, RABL2B, RIOK2, ATP5F1D, PLK5, HYOU1, MAP3K9, RPS24, EP400, ADCY10, VRK3, PTGDS, RAD51B, HNRNPH2, MAP2K1, BMX,
KSR1, ZNG1B, RAB3A, DHFR, KIAA0232, CHKA, ARAF, MARS1, NCBP2, PRKAR2A, MATK, GCH1, RAP2A, TRPC4, ARL8B, RAB40C, FMO3, DAZAP1, KIFC2, PASK, RAB40A, MAP2K6, MAPK3, HS3ST5, ST8SIA4,
NMNAT1, PIK3C2B, MRAS, DHX29, DECR1, FARSB, PNPLA8, MAP2K7, GTPBP3, RBM6, SMARCA5, PIP5K1A, STARD9, LCK, CBR4, TOP2B, EIF2B2, RAB9A, SELP, RPS6KC1, MECP2, ABCF2, MAGI3, DHX37, DYNC1H1,
REV3L, EEF1A2, DCLK2, CELF2, RABL6, SPG7, GRSF1, BLM, GBP2, ADK, SEC14L2, RHOB, TREX1, ATP7B, GCLC, CLK2, GNAI2, MICAL2, NELFE, ADSS1, CDKL3, ETNK2, ITPR3, UGT1A9, RAB43,
ALPK3, CGAS, HNRNPA2B1, RIT1, HNRNPA1, ELAVL4, SBK2, ERCC2, STK32C, RCAN2, AKT1, BAZ1B, CLP1, IGHMBP2, RPS6KA2, CIRBP, VRK1, PAK6, NUGGC, RAC3, MLH3, GUCY1A1, KARS1, UBA1, ATL1,
KIF20B, ARL5A, GBP3, ACOT12, CASK, SNRNP70, PRKCD, ABCF3, HUNK, SRL, IP6K2, ZCRB1, RABL2A, ETNK1, SETX, KIF20A, CHDH, MYO15A, AKR1C2, MYH3, ACTR1A, IGF2BP3, GBP4, GRK2, FER,
ST13, COQ8A, CNGA3, DNAH8, PSPC1, CDK15, LARP6, ENTPD8, MVD, ATP13A2, TSSK4, PIP4K2A, DDX19A, CNGA1, XRCC2, KIT, BRIP1, PIP5K1C, FOLR1, GMPPB, HNRNPF, NTRK3, PI4K2A, HSPE1-MOB4, CDK6,
EHD2, MYO3B, TDO2, ITPK1, SHMT1, MAPK1, STK36, FIGN, JCHAIN, ATP2C2, RALA, AIFM3, AK8, RIPK3, TXNRD2, SIRT5, DDX3Y, STARD5, RBMX, SYN3, SARS2, VARS2, RBMY1A1, NEK9, ACAD9,
NLRP10, LIG4, PRKAA1, DNM1L, UBE2D1, RIMKLB, GRPEL1, ERCC3, ITPKC, AGK, STYK1, PCK2, GRK3, DALRD3, RAB7A, QDPR, STK33, NT5C1A, TSPO2, AK1, TYRO3, RAB4B, ATP2C1, MCMDC2, SLC22A5,
ENTPD3, KATNAL1, HSPA4, SNRK, BMPR2, RAD51C, ATP6V1B1, HFM1, NIFK, DNM2, ARF6, MKI67, NLRP5, RAB6C, RBMS3, CBR3, RNPC3, PAM, RENBP, FUS, RAB6B, PRKX, IDH3B, TCP1, MYLK3,
PIP4K2B, RASD2, DNAJA4, UBE2D4, CPEB1, UGT2B7, IFIH1, REM2, NLRC4, STK35, MAP3K4, ARL16, PSMC2, KCNJ1, SFPQ, RNGTT, TUT1, OSBP2, ME3, LMTK2, CRYL1, PDE3A, CHD1L, S100A8, PCCB,
ADA, SEPTIN6, FASN, CDK17, SYP, MCM3, FASTK, HSPD1, DNAH11, SPAG1, CSNK2A1, KIF18A, CKMT2, AGAP1, GLRB, PAPSS2, MCM5, HMGCS1, NUAK2, SLIRP, RASL12, NF1, ALOX5AP, POLQ, GRK6,
RBM7, PKMYT1, WEE2, GNAZ, UBA2, SLFN5, PALM3, FGFR4, DDR2, SLC1A3, EPHA6, CAMKK2, RAP2B, DDX5, KIF5A, ATAD2, ABCG4, SLFN13, MAPK8, SRSF12, ACADL, APOA5, ATL3, RBM23, ATP1A2,
HAO2, NEK8, AACS, KIF14, PTCH1, SNRNP35, TPH1, ASNS, TMLHE, GTPBP6, DDX4, YES1, ACSM2B, UBE2C, PYGM, MYH6, DCTPP1, AARS2, TUBB4B, ACVR2B, HSP90AA1, VDR, ACTR3, TWNK, ZAP70,
RBPMS2, NLRC5, MOCS3, RALB, RFC1, FHIT, CMPK2, OSBPL8, GRIN3A, GRIN1, GIMAP8, RBMY1D, RHO, UBE2S, KIF15, DDX39A, DCLK1, CDK8, FMO5, N4BP2, RAC1, PKLR, PDK2, GNAI3, GALK1,
IARS2, RAN, GTPBP2, RBP3, MYH10, OSBPL2, RAB29, MMUT, TAOK3, ITM2C, SLC28A1, GFM1, HCN2, NRBP1, CHD7, SEPHS1, TYMS, PRKAR1B, NUDT16, DGKK, DHX36, KIF9, ACOX3, RAP1A, RUNX2,
EFTUD2, RRAS2, ABCC8, DNAH1, STK10, ADCY9, PDS5B, CPEB4, GSPT2, SMG1, KIF7, MAP4K1, EPHA1, NOL8, UBA6, CLCN4, HIPK2, EPHA10, WNK3, DPYS, UBA3, MX2, PBK, MTO1, RAD54L,
PFKM, ATP10B, ST8SIA3, AK6, MIEF1, NPR2, BRSK1, TRPV1, KIF11, RTKN, PIK3CG, UBE2H, SIRT4, TNK2, TARS1, LRRK2, TWF2, DNAJC27, NEK2, IRAK4, NDUFA10, ERN2, ALK, IP6K1, DHX16,
PRKCG, SUCLG2, TP53, PSMC5, AURKA, EFL1, SYNJ2, DDX17, AFG2B, CLCN7, RPS6KA4, SRC, NUBPL, RFC2, NME5, PC, SIK2, CELF1, IMPDH1, AGAP3, MYH9, MSH3, STX3, TENT2, ACOX2,
SMC1B, NME3, MAPK15, MAP3K20, RAB27A, D2HGDH, NMRK1, YARS1, GRIN3B, WNK4, GBP1, HNRNPR, AURKB, BBS12, ARL4C, HINT1, FBH1, PAK4, CNOT4, MAP3K2, DDX41, SAR1B, GUF1, BLK, KIF3C,
ARL1, MYH4, ATP8A1, ITPKB, MAP3K1, CCT6B, DDX59, MKNK2, PPOX, ABCC2, SRSF1, ACAD11, PAPOLG, ACLY, DYNC1LI2, HK1, PHKG1, APLF, DUS1L, ALPK2, FIGNL1, MLH1, DDX50, SDHA, MAP3K6,
SRPK3, SHPRH, HDGF, LIMK1, PPARD, CCT7, RHOC, IGF2R, CHD8, FABP4, ATL2, RBM4, ZNG1A, SPR, CDK16, TUBB6, CCT4, UBE2M, NLRP3, ABCG5, KL, DNAH14, MARK4, ACOX1, UBE2L3,
HNRNPA3, CHMP2A, DHX35, HCN3, ATP2B3, DNAJA1, ZRANB3, SIRT6, CDC34, TIE1, SLC27A3, ERAL1, MFN1, VRK2, GOT1, RAB34, DAPK3, CRY1, SORD, TRPM7, RBMY1B, SELE, POLR3A, RAB10, ACIN1,
KCNJ11, HCK, TRNT1, TAT, SCYL1, GNL3, RHEB, HNRNPH1, NLRP7, FRK, RAB1B, RPL23A, OGDHL, GNA11, GIMAP1, ERCC6L, TUFM, RAPGEF2, MET, HMGCR, FFAR4, CTBP2, ATP9A, P4HA2, HNRNPA0,
PKN2, EIF2S3, ABCC9, ST8SIA2, GBP7, RBM20, UGT1A4, ALDH18A1, CPSF7, HADHA, POLR1B, PCK1, FABP1, CDC6, KDM1A, NMRK2, AURKC, GPN2, TUBB2A, DAPK1, BCKDK, KALRN, HELZ2, CNGB1, HLCS,
C8G, YME1L1, MAP2K5, PUF60, MDN1, IVD, KSR2, CACNA1B, SMC3, ACSS3, DHX32, TYW1B, RAB21, NTRK2, OSBPL3, DDX25, DNAJA2, ERBB2, FARSA, AKT2, NADK, NLRP12, MYO1G, HSPH1, RBFOX2,
GPN3, HCN1, ENTPD2, SRSF2, CHD4, CHTF18, ATM, DAZ2, NOLC1, PRKCE, STRADB, FAM20B, RIPK2, ILF2, SEPTIN7, RBM33, CHST15, MYH7B, NUDT2, RAB41, CDK1, ABL2, ENOX1, LIG3, NDOR1,
PARS2, ELAVL3, ARHGAP35, CNBD2, NWD1, NXF5, RBM45, CRCP, NT5E, SKIC2, DDX3X, KATNAL2, EPHA5, ATP11B, IFT22, EIF2AK4, TRA2A, PPRC1, RBMX2, SLFN11, EIF4B, RFC5, TUBA1A, CPEB2, RBMS2,
P2RX5, GRPEL2, MX1, REM1, SRSF9, ABCD3, PIM1, AK2, TDRD9, DGKZ, RAB11B, PABPC3, ILK, EIF2AK2, MTG2, CDK9, HNRNPU, IRGQ, RBM44, LONP2, CDKL5, RBM39, TRIB3, PDK3, AARS1,
FBP1, DDX39B, TGFBR1, ACSF3, CREG2, AGXT, RAB42, TMEM63A, DDX20, IP6K3, UBE2E3, TRPC7, IZUMO1R, HNRNPM, KCNH1, RASEF, MRPL23, IKBKE, NARS2, OARD1, MYLK, SERPINA5, RBM43, CRYZL1, BUB1B,
ACACB, RBM42, GNAL, IGF1R, APOC3, NLRP6, RAB37, PROM2, SRSF5, ROR2, ABCE1, ARHGEF5, ABCA10, CHD9, CALB1, PTK7, PXK, ABCC6, ATP13A5, ALKBH3, TNIK, DDAH2, TTL, UGDH, MYO3A,
CRABP2, SNRPB2, RHOD, DDX21, ACSBG1, RAD17, DND1, ACVR1B, MKNK1, HSPA2, UBE2J1, RAB13, DHODH, GMDS, MARK3, SMC1A, CDA, RAB28, ABCB5, OAS1, ASPDH, FOXRED2, ATP2B2, SRSF11, DPM1,
MDH1, STK11, RBM8A, FYN, MYO1D, PAK1, ERCC6L2, PABPC1L, ATP12A, G3BP1, PMP2, CENPE, TAF1, HNRNPL, RBM24, DAZ3, EHD1, APAF1, XYLB, ME2, PDE4D, RBMXL3, CSNK1A1L, TIA1, NEDD4,
UBE2K, HNRNPH3, ACTR1B, DAO, UBE2D2, MAP4K4, SRPK1, P2RX1, MAPK9, CRYZ, SYN1, PFN2, P2RX2, SLC46A1, AIFM1, SBK3, LANCL2, RAP1B, CTPS2, SYK, CHFR, NEK5, PFN1, ATP7A, PRKG1,
ZNF638, ATP6V1A, CELF4, UBE2O, MINK1, RAB8B, ARL9, ATP1A4, PRKACG, DYRK1B, GRHPR, SRMS, RRAGD, DGKD, PSMC3, ACTB, PRPS2, TSSK3, RUVBL2, CNP, HNRNPDL, CDK19, OASL, SLC27A4, KIF12,
EIF4H, MSI1, SMC5, FGR, NLRP11, FGFR3, PSMC1, ACSL6, TEK, ULK4, DUS3L, RHOT1, PRKCB, GNA13, ADAP2, ACADSB, CDK5, ESYT2, UBR2, RBM41, PFKFB3, HSPE1, CPEB3, TESK2, EHD4,
ADCY7, TEC, SLFN12L, G6PD, RBM15B, NDUFAB1, DDAH1, TRIB1, GLYCTK, ARHGAP5, CPS1, PRKCQ, LARS2, CAV1, PRKD1, RAB35, MAP3K3, PAH, RAB3C, YTHDC2, PNPO, NADK2, ABCA7, PRKDC, TMEM63B,
DDX24, CIITA, EIF5, TCN1, ALDH1A3, NCBP3, ARF1, DNAH6, GIMAP2, RND3, LYN, SRSF3, RARS2, BBS10, MOV10, STK31, SYNJ1, RAB22A, ARL3, H6PD, CYBB, ATAD2B, MAST2, ACTR2, HMGCL,
COQ6, EIF4A3, ACSM5, TBCK, LCN12, RAB38, RBMXL1, RHOBTB2, GIMAP4, PLK4, GNAS, MELK, CIT, KIF2B, MAP3K19, FGFR1, MYH2, LRGUK, UBE2T, KIF2C, PRKAR1A, YWHAE, NAXD, RBM19, SQLE,
ANXA6, RALY, NMNAT3, MAPK4, GLRA1, SEPTIN5, RND1, IGF2BP1, AFG3L2, NPC2, HSPA5, ABCB10, UPF3B, NMNAT2, ORC4, NIM1K, GNL3L, PLK3, PRKACB, RND2, DNAJC17, PNP, TH, KIF4B, CDC7,
ABL1, RBM38, KIF3A, GUCY2D, PINK1, CAMK4, PDE10A, HIPK4, GSK3A, MAP3K14, ACTG2, STK4, GUCY1B1, RIMKLA, FPGT, IRGM, CPSF6, CMPK1, PFKFB1, WRNIP1, SHMT2, RAB5C, STK3, MCM8, HK3,
CCT6A, RABL3, ACTA1, SMARCA1, DRG2, MYO18B, PAPOLB, ACSM2A, U2SURP, IPMK, BMPR1A, MAP4K5, GLUD2, MAP2K3, AOX1, RRAS, ATP4A, HASPIN, RHOT2, JAK1, RHOV, ABCC11, DAZL, ACVR1C, RHEBL1,
DBH, MAT1A, ACSM1, MYH14, HARS1, SLC22A4, PDK4, RBM34, SSB, MSH6, UBE2I, RUVBL1, HPRT1, LMTK1, TK1, PABPC4, ACSL4, HPGD, NLRX1, GART, SEPTIN4, STKLD1, CLCN3, RBM26, LOC81691,
NME6, ACTR3B, DNAH7, POLA1, TEP1, MAPK14, ACADS, POLD1, PDE6G, DNMT1, EPHA8, NEK6, UGT1A1, ARL11, PANK3, CCT3, TRIP13, SWAP70, ABCA3, MAST1, RAB40AL, ADH6, CHD3, PFKFB4, ATP13A1,
RBP2, STAR, TRPV4, CAMK2G, AMBP, GLUD1, EPRS1, RBM25, IKBKB, UHRF1, MTPAP, SNRNP200, ADH7, UGT2B17, SIRT1, TESK1, RAB4A, KIF1A, DDX28, PPIP5K2, PRTFDC1, CDKL1, GNAT1, PLOD2, GATC,
MAP3K8, EGLN2, RBMS1, UCK2, HELQ, NVL, ACSS1, SMC4, DUS2, SLC28A2, WNK2, SMARCAD1, RAB12, TKFC, P4HTM, UBE2W, SEPTIN9, RFK, P2RX3, ATP6AP1, FES, GTPBP8, MAP4K3, GSK3B, ABCB6,
SGK1, ELAVL1, HSPA12A, RPS6KA3, NLRP8, RAB24, TP53RK, RET, PRKACA, CDK18, PEX6, MICAL3, SETD1A, MST1R, FLT1, RECQL5, PLOD1, DDX19B, RDM1, NT5M, TXNRD1, DHX34, NAXE, POR, MYH1,
KIF3B, MTREX, ARL4D, PCCA, ATP8B1, PFAS, UBE2G1, SGK2, ENOX2, PRPS1, CSNK1D, ZRSR2, RBP4, FPGS, CDC42BPA, UGT1A6, DDX46, LONP1, RASL10B, NKIRAS2, NEK10, FMO4, ACTN4, ZBTB4, GLYR1,
CDK20, LTK, NOL9, MYH13, EIF2B1, PGK1, TDRD12, LMBRD1, MCM7, MAPKAPK2, FDXACB1, EPHB1, TLK1, GALK2, SRR, TARS3, JAK3, SLC1A1, STK32B, EPHB3, APRT, RPS6KA1, DDX31, CDK10, RAB14,
SLFN12, PEBP1, KIF18B, SUPV3L1, STK25, MSH2, NT5C3A, CSF1R, MKKS, ADCY2, NOD2, PCTP, OPN4, OPN5, RASL10A, ITK, NT5C3B, ENTPD1, LCN15, BTAF1, PRKAG1, BCS1L, GET3, DNAH12, ULK3,
ROCK1, PMVK, TUBG1, PDXK, SRXN1, FLAD1, S100G, NLRP9, UBE2B, PDE4A, TUBA1B, RBP1, CSTF2T, MYO7A, STK26, AK7, CBLIF, RORC, NEK7, SEPHS2, TUBB, CLPB, TRIM23, RNPS1, AASDH,
CRP, MFN2, TIAL1, NAV2, CYP26A1, HNRNPCL1, NME4, SRPRA, CCT2, P3H2, PAK3, PSKH2, PRKCH, MAOB, PIK3CA, ACTR8, PI4KB, TPK1, CDK11B, INSR, CHD2, TGFBR2, NNT, FABP5, POMK,
MSH5, VIL1, PRKCI, HSPA6, GNL2, RARA, PI4K2B, MSH4, ATAD1, ALYREF, DHX38, AFG1L, CDK13, PIF1, RAB26, ATP1A3, JAK2, PRKCA, ITM2B, RAB18, CSTF2, ABCD4, DMPK, SRSF8, DYRK1A,
IPPK, SIRT2, RAB36, PRODH, UGP2, DQX1, FKBP1B, EPHA3, IDH3G, CYP26B1, MYO19, RBM18, PPARG, DDX42, GFER, EIF2AK1, RBMY1E, DDX55, OLA1, MAPK11, ABCA2, NSF, TUBA4A, NXF1, DYRK3,
RRP7A, NOX1, MYO9A, SEPTIN8, TNK1, PMS1, GBP6, RECQL, MAP3K10, CDK11A, SAFB2, APOA1, GTF2F2, ZNG1E, ACVR2A, PRKAG2, ABCC3, STK32A, PDGFRA, ABCC1, MAT2A, PKN1, CSNK1A1, OGDH, MICAL1,
SEPTIN12, CSNK2A3, P4HA3, GAPDH, CKM, CNGA4, ABT1, NOA1, SF3B6, RRM1, MAP3K12, DDX54, ABCB8, DDX27, KIF24, AKAP7, XRCC5, ABCA9, MOK, DHX9, NOX4, MCM4, PFKP, ADCY1, TTK,
ANKK1, SCAF4, RIT2, LCN2, RORA, DNAJA3, ARFIP2, TRPC3, XDH, MVK, SCAP, NONO, TNRC6B, SIK3, SNCA, MARF1, NT5C, SCYL2, GUCY1A2, HNRNPA1L2, UBE2R2, ACTC1, DHRS3, XRCC3, MCM9,
APOC1, MAPKAPK5, PI4KA, TSSK2, GUCY2C, SYN2, ERBB3, EEF1A1, LMTK3, SHPK, NLRC3, KIF25, RAB23, CAMKV, ITPA, MAP2K4, DHCR24, RAB7B, FABP3, DCLK3, SMC2, OPA1, OPLAH, AKT3, SUCLG1,
SLK, FLT3, ATRX, UBE2E2, KIF16B, SARS1, TOP2A, KIF19, DAZ1, UBE2F, POLR2B, CKB, PABPC1, FARS2, P2RY1, NR1H3, LEMD3, TOR4A, BUB1, SIRT7, DXO, MAPK6, RBM22, MAP3K11, NOS3,
RHOBTB3, FKBP4, CAMKK1, ALDH9A1, CAT, RNASEL, DNAH3, DTYMK, TSSK1B, POLE, SEPTIN14, PDGFRB, GTPBP1, ACSF2, GAPDHS, SPHK1, TAOK2, COASY, BCR, PRKG2, STK24, ABCG1, MOV10L1, KIF4A, SPEG,
ABCA12, ABCF1, DDX60, PARN, GTPBP4, UGT1A7, RBM11, ATP8B4, RAB33A, DNM3, TUBB2B, NLRP2, CSNK1G1, LRRK1, ARL6, GLUL, RAB6A, FANCM, HADH, GLRA2, MMACHC, GARS1, MYO1C, CAD, RPS6KB2,
GPN1, HSP90B1, SOAT1, TBK1, CDKL2, MERTK, SOAT2, RAB2B, SLFNL1, ACADVL, DDX51, CAMK2D, CCT5, PRKD2, GIMAP6, MAPKAPK3, RAB39B, PPIL4, HARS2, NTRK1, LDHD, P2RX7, TAOK1, RFC4, ATAD3B,
GNAT3, DHX57, THNSL2, P2RX6, UHMK1, DNAH5, ATP2A1, NUCLEOLIN, ACTA2, PDE2A, EPHA2, THRAP3, RAB17, MOS, PDIK1L, CLCN5, VPS4A, MOCS1, ULK2, UBE2N, RAB30, KCNAB1, RAB15, ERN1, VCP,
LARP7, ZNG1F, UGT1A8, ARF3, TRPC5, S100A9, KIF6, CUBN, PKN3, UCK1, CILK1, DDX60L, UBE2U, PARP1, PKDCC, ADSS2, ABCD1, PIKFYVE, ACSM4, ATP2B1, EEF2, NAIP, BRAP, IARS1, LIG1,
KIF5B, DCK, ORC5, RBM10, P2RY4, DDX18, KCNJ10, ATP9B, BOLL, ARL4A, RHOBTB1, IRGC, LDHB, CTBP1, UGT2B4, ATP8A2, RAPGEF3, RHOH, NKIRAS1, OSBP, RBP7, CDK7, TYW1, ATR, RAB27B,
UBA5, NDUFV1, SMC6, TARDBP, ATP8B2, DDX47, PGS1, RECQL4, RTEL1, RRAGC, TTBK1, APOF, TOR3A, RAD51, DIRAS3, U2AF1L4, ABCA5, DDC, AKR1C1, VARS1, CDK4, UGT1A3, PNKP, ASCC3, ATP2A2,
STK38, UPF3A, NLRP13, NRK, PAPOLA, SREK1, PHGDH, NEK3, TPH2, HIF1AN, DIRAS1, RNF112, NUBP2, GAD2, WARS1, RBKS, NTPCR, CRYM, EIF3G, HNRNPAB, RBM28, MAP3K7, UBE2G2, CLK4, TRPC6,
NLRP4, DHX15, DGKE, PABPN1L, FGFR2, MAST3, ARL10, MYO5C, GBP5, DNAH2, GK5, PABPC5, CSNK1G3, TOR1A, MAP3K5, GNAQ, CAMK2B, AKAP17A, GCHFR, TAP2, PSKH1, PIK3C3, NLK, MCM6, RTCA,
DHX33, ABCB4, TTBK2, RPS6KA5, DDX52, SUCLA2, KIF1C, DYRK2, PLK1, MBD2, GPR143, RHOU, EIF5B, MCCC1, BMPR1B, WEE1, TNRC6C, DGKG, SRP54, TRPM4, PANK2, TARS2, ACSM3, VDAC3, CRY2,
MTRR, PHKG2, MYH15, GLRA4, CDC42, RBM46, GNAO1, DAZ4, GEM, SLC28A3, VPS11, EGFR, SRSF10, ARFRP1, TOR1B, HIPK1, ATP11A, APOA2, LRWD1, IRX5, CELF5, RAB9B, EGLN3, MAP3K21, HNRNPLL,
EPB42, PFKFB2, TUBG2, DNAH10, HSPA12B, RP2, RIPK1, ACAD10, KIF2A, PPARGC1B, PRP4K, ZBTB38, GRK7, NRBP2, EXOSC10, SLC19A1, MARK1, MAPK13, GIMAP7, ADORA1, OXSR1, MYLK2, PTBP1, RHOQ, OGFOD3,
RAF1, PRPS1L1, ATP11C, VPS4B, MYO5A, PTBP3, PTPA, RPS6KB1, CYP26C1, LATS1, GSPT1, GPD1, APOE, FABP2, DGKQ, P2RX4, ABCA1, ARL15, GC, BRAF, RASD1, LIMK2, RAC2, RBM15, DDX1,
FAM114A2, TUBA3E, ETFDH, FOLR2, TUBB4A, DYNC2H1, TTF2, HSPA1L, KDM1B, ATP2B4, KIF21A, MBD3, EPHB4, CNGA2, CLK3, TRPM6, DARS1, SLTM, CELF3, RAD50, CCT8, CYB5R4, PRKAR2B, SEPTIN11, PTK6,
DDX6, FICD, ABCA6, ACSS2, DICER1, CHUK, ARL8A, ETFA, CHKB, PIK3CD, SCP2, DPYD, OAS3, ACTBL2, ROS1, MYO5B, RANBP17, PYGL, GK2, MATR3, MAK, RAB31, DNA2, PTK2B, ABCB1,
TRIO, CTPS1, GRK1, ESRP2, DGKI, PSTK, BDH2, KMO, KIF17, IRAK1, RAD51D, FOLR3, HELB, SMARCAL1, MAP3K15, ATP5F1A, RAB20, OGFOD1, U2AF2, PDK1, IDH2, ATP13A4, TRMT2A, UBA7, DGUOK,
CLCN6, TPX2, ATP5F1B, MAP2K2, GPD1L, DUOX1, MLKL, CPLANE2, GATB, HSPA8, KIF27, RUNX3, FMO2, MYO1E, GNE, PAK2, RALYL, CERK, ULK1, ADH4, RRAGA, PIK3C2G, KCNJ8, ADCY3, NT5C2,
MRPL39, ACSL5, NOS2, NUBP1, ARF4, TNRC6A, SMARCA4, EPHA4, RARS1, PRKCZ, ESRP1, PLA2G1B, EPHB2, CDK3, LRAT, CHD1, SCYL3, ERCC6, NLRP14, SEPTIN3, SAR1A, MAPK7, AFG2A, RAB3B, TRANK1,
EPHA7, TINAG, GPR183, PTBP2, GSR, MSI2, MYH8, DHX30, STK16, SCG5, HELLS, WRN, PNCK, IDNK, LARS1, UGT2B15, TUBB3, RAVER1, MASTL, ZNG1C, MAPK12, MYO16, R3HCC1, SRSF7, CAMK1,
PIM3, TIMM44, AFM, CDK14, UGT1A10, KIFC1, NPC1, PIK3CB, TAF15, DUS4L, GTPBP10, ITPKA, HACL2, QARS, DHTKD1, SPAST, MARK2, GNMT, ARL13B, HNRNPCL2, HCN4, TGM2, RTCB, RAB11A, SAMHD1,
RBM12, MTHFSD, MAST4, MTOR, ATP1A1, RLBP1, HSPA9, ACTG1, SBK1, CHD5, CHEK1, AGRN, TOR2A, SART3, PLCL1, NOD1, PIK3R4, ACP3, CELF6, HLTF, PPARGC1A, OGFOD2, DCAKD, DRG1, NAGK,
HAO1, NEK11, CYB5R3, HNRNPC, TRPC1, GRIN2B, SPO11, PIP5K1B, NADSYN1, CLK1, AXL, HIBADH, KIF23, GIMD1, CLPX, HBS1L, MYO10, ABCC10, RUNX1, RBM47, ABCA4, AK9, MYLK4, PPIE, TSPO,
NRAS, MAPK10, IMPDH2, PDE5A, GNAT2, CAMK1G, WARS2, DGKB, ATP10D, RAB8A, NME8, TUBE1, SEPTIN1, NME7, SMARCA2, OAS2, RAB25, ERAS, RAB2A, DDX23, P4HA1, INO80, SIRT3, ABCC12, CEP104,
TRMU, DHFR2, PABPN1, MTIF2, EPHB6, TXNRD3, MYO1F, MTHFD1, GAL3ST4, UBE2Q1, IGF2BP2, TUBA1C, PSMC6, DAPK2, EIF3B, PRKAG3, DNM1, GUK1, KIF22, GDPGP1, TK2, AIFM2, KRAS, RAP2C, HIPK3,
STARD3, KCNT2, RAB40B, ACSBG2, DCAF1, DDX56, DYRK4, RIOK1, PRAG1, ATAD3A, AK5, RAB3D, AGPS, TRNAU1AP, MMAB, TAP1, TRIB2, UCKL1, NR1H4, RRAD, HRAS, STK39, DLD, GNAI1, SLC27A1,
KIF1B, GSS, CHEK2, SRSF6, PAK5, PANK4, DHX58, SLC27A2, UBE2E1, SLC27A6, RAB33B, URGCP, XRCC6, ATP13A3, SLFN14, RIGI, IRAK2, GCK, MMAA, RAB32, ABCC5, CAMK1D, SYNCRIP, RBPMS, EGLN1,
NPTN, HSPA4L, NDUFS2, PDE11A, NME1, P3H1, NEK4, YARS2, ADH5, DRC11, PRKD3, PIP5KL1, GPR12, RHOG, NARS1, CDK12, KIF26A, TTN, POLR3B, GAL3ST3, MBD1, SPEN, EWSR1, THG1L, GRM7,
CAMK2A, L1CAM, MYO18A, ADAP1, STK38L, PEAK1, NOS1, MYO9B, GAD1, ABCG2, TCN2, CYTH2, HACL1, TUBB1, FCN1, SRPRB, SRCAP, ADIPOQ, ARL14, BMP2K, TMEM250, PEX1, OSBPL10, TSSK6, ARL5B,
PLOD3, NME9, ARL13A, IDH3A, RASL11B, AHCY, VDAC2, NAT10, CNGB3, QRSL1, NDUFA13, RBFOX3, NIN, SF3B4, EHD3, PGK2, TRA2B, KDR, CETP, PIM2, PAEP, MTHFD1L, TYK2, TRIT1, HSPA13,
STING1, GNA15, CYP11A1, CDKL4, AAK1, MYO7B, MAGI1, DDX43, ALAS2, MCM2, UPF1, EIF2AK3, RERGL, ABCD2, EARS2, LSG1, MYEF2, MAP4K2, ACVRL1, HINT2, RAB19, PLK2, CDK2, CHD6, HADHB,
GFM2, RERG, PANK1, IRAK3, EIF4A2, ALDH1A2, ARL5C, PFKL, EEFSEC, ADCY8, ASS1, CFTR, IFT27, FIGNL2, ENPP1, DSTYK, MTG1, GIMAP5, DDX49, RBM27, PAPSS1, HTATSF1, NIF3L1, ACSL3, ATAD3C,
TUBB8, TXK, PDPK1, AMHR2, VWA8, PKM, INSRR, PAICS, UBE2A, PDE6H, MYO1B, PHYH, ATP8B3, DPH6, PPIP5K1, PDE4B, RASL11A, GUCY2F, SETD1B, CDC42BPG, HHAT, LTB4R, ABCB7, NR2F2, PTK2,
ALB, PIN1, KTI12, GLRA3, ELAVL2, GMPS, DGKA, P3H3, UBE2QL1, PIP4K2C, APOD, CCT8L2, ACADM, CD320, SMCHD1, ACVR1, MYO6, GNA12, RAD54B, HSP90AB1, OSBPL5, ABCB9, KATNA1, IDE, MARS2,
GNL1, RAB1A, IDH1, GPHN, CDC42BPB, RAB5A, ATP10A, DDR1, ACAD8, POPDC1, RBM5, SRSF4, RHOJ, DARS2, GPR119, ACSM6, LATS2, ADCY5, RBM17, STK17B, H1-7, CARS2, NPR1, ZBTB33
